Organism: Sus scrofa
Source: Gene Ontology annotations
Aspect: biological process
Evidence codes: IEA electronic annotation

Genes annotated directly (1):
- TAP2 (transporter 2, ATP binding cassette subfamily B member): involved in, IEA

GO term: antigen processing and presentation of endogenous peptide antigen via MHC class Ib via ER pathway, TAP-dependent
The process in which an antigen-presenting cell expresses a peptide antigen of endogenous origin on its cell surface in association with an MHC class Ib protein complex following intracellular transport via a TAP (transporter associated with antigen processing) pathway. The peptide is typically a fragment of a larger endogenous protein which has been degraded within the cell and is dependent on TAP transport from the cytosol to ER for association with the MHC class Ib molecule. Class Ib here refers to non-classical class I molecules, such as those of the HLA-E gene family.
Identifier: GO:0002489
Synonyms: endogenous peptide antigen processing and presentation via MHC class Ib via ER pathway, TAP-dependent; TAP-dependent antigen processing and presentation of endogenous peptide antigen via MHC class Ib via ER pathway; TAP-dependent endogenous peptide antigen processing and presentation via MHC class Ib via ER pathway
Parent terms: is a antigen processing and presentation of endogenous peptide antigen via MHC class Ib via ER pathway
